Phenotype: pharynx length increased
Species: Caenorhabditis elegans
Database: WormBase phenotype annotations
Description: Animals have an increase in the distance between most anterior and the most posterior ends of the pharynx from that observed in control animals.
Identifier: WBPhenotype:0002476
Synonyms: pharyngeal length increased; pharynx elongation
Parent terms: is a pharynx length variant

Genes whose perturbation gives this phenotype (1):
- mig-17 (Metalloprotease mig-17): (allele) WBPaper00049351
